RPS8A
Saccharomyces cerevisiae, YeastEnrichr library PPI Hubs BioGRID 2018

Set type: interaction partners of the named gene

Genes (89):
- AIM4 (Aim4p)
- BFR1 (Bfr1p)
- BRE5 (Bre5p)
- BUD21 (Bud21p)
- CDC33 (translation initiation factor eIF4E)
- CRM1 (exportin CRM1)
- DBP8 (ATP-dependent RNA helicase DBP8)
- DHH1 (DExD/H-box ATP-dependent RNA helicase DHH1)
- DSN1 (MIND complex subunit DSN1)
- ECM29 (Ecm29p)
- ECM5 (Ecm5p)
- EGD1 (Egd1p)
- ENP1 (snoRNA-binding rRNA-processing protein ENP1)
- GIS2 (mRNA-binding translational activator GIS2)
- HCR1 (translation initiation factor eIF3 core subunit j)
- HEK2 (Hek2p)
- HHF1 (histone H4)
- HRP1 (Hrp1p)
- HRR25 (serine/threonine protein kinase HRR25)
- HSP82 (Hsp90 family chaperone HSP82)
- IMD4 (IMP dehydrogenase IMD4)
- KAP123 (karyopherin KAP123)
- KRI1 (Kri1p)
- KRR1 (ribosome biosynthesis protein KRR1)
- LSM1 (Lsm1p)
- LTV1 (ribosome biogenesis protein LTV1)
- NAB2 (mRNA-binding protein NAB2)
- NIP1 (translation initiation factor eIF3 core subunit c)
- NOB1 (rRNA-binding endoribonuclease)
- NOC4 (ribosome biosynthesis protein NOC4)
- NOP14 (snoRNA-binding rRNA-processing protein NOP14)
- NOP15 (rRNA-binding ribosome biosynthesis protein NOP15)
- NOP58 (RNA-processing protein NOP58)
- NOP6 (Nop6p)
- OTU1 (ubiquitin-specific protease OTU1)
- POR1 (porin POR1)
- PRP43 (DEAH-box ATP-dependent RNA helicase PRP43)
- PRT1 (translation initiation factor eIF3 core subunit b)
- PUF3 (mRNA-binding protein PUF3)
- PWP2 (snoRNA-binding rRNA-processing protein PWP2)
- RAI1 (decapping nuclease)
- RCL1 (rRNA-processing endoribonuclease)
- RIO2 (protein kinase RIO2)
- RLI1 (Fe-S cluster-binding ribosome biosynthesis protein)
- RLP7 (Rlp7p)
- RPB3 (DNA-directed RNA polymerase II core subunit RPB3)
- RPF2 (rRNA-binding ribosome biosynthesis protein RPF2)
- RPG1 (translation initiation factor eIF3 core subunit a)
- RPL16A (60S ribosomal protein uL13 RPL16A)
- RPL24A (60S ribosomal protein eL24 RPL24A)
- RPL5 (60S ribosomal protein uL18 RPL5)
- RPN1 (proteasome regulatory particle base subunit RPN1)
- RPN10 (proteasome regulatory particle base subunit RPN10)
- RPN11 (proteasome regulatory particle lid subunit RPN11)
- RPS0A (40S ribosomal protein uS2 RPS0A)
- RPT5 (proteasome regulatory particle base subunit RPT5)
- RRP12 (mRNA-binding protein RRP12)
- RRP5 (Rrp5p)
- SAM50 (SAM complex subunit SAM50)
- SBP1 (Sbp1p)
- SCP160 (Scp160p)
- SKP1 (SCF ubiquitin ligase subunit SKP1)
- SLF1 (Slf1p)
- SLX9 (Slx9p)
- SMT3 (SUMO family protein SMT3)
- SMU2 (Smu2p)
- SNF1 (AMP-activated serine/threonine-protein kinase catalytic subunit SNF1)
- SPB4 (ATP-dependent RNA helicase SPB4)
- SPT16 (chromatin-remodeling protein SPT16)
- SRO9 (Sro9p)
- SSB1 (Hsp70 family ATPase SSB1)
- SSB2 (Hsp70 family ATPase SSB2)
- TIF35 (translation initiation factor eIF3 core subunit g)
- TMA108 (Tma108p)
- TMA20 (translation machinery-associated protein 20)
- TMA46 (translation machinery-associated protein TMA46)
- UBC
- UBP3 (mRNA-binding ubiquitin-specific protease UBP3)
- ULP2 (SUMO protease ULP2)
- URN1 (Urn1p)
- UTP18 (Utp18p)
- UTP22 (rRNA-processing protein UTP22)
- UTP25 (rRNA-binding ribosome biosynthesis protein UTP25)
- UTP6 (snoRNA-binding rRNA-processing protein UTP6)
- UTP9 (Utp9p)
- VAM6 (Vam6p)
- YGR054W (translation initiation factor 2A)
- YNCO0005W (tRNA-Asn)
- YNK1 (nucleoside diphosphate kinase)
